Gene list: pharyngeal arch 7
Species: Danio rerio
Database: FishEnrichr library Phenotype GeneRIF
Set type: genes linked to the term through PubMed papers that mention both

Genes (19):
- slc26a3.1 (solute carrier family 26 member 3)
- slc26a6l1 (solute carrier family 26 member 6, like 1)
- fbln7 (fibulin 7)
- pitx2 (paired-like homeodomain 2)
- tbx1 (T-box transcription factor 1)
- aldh1a2 (aldehyde dehydrogenase 1 family, member A2)
- wnt3a (wingless-type MMTV integration site family, member 3A)
- unc45b (unc-45 myosin chaperone B)
- pknox1.2 (pbx/knotted 1 homeobox 1.2)
- unc45a (unc-45 myosin chaperone A)
- pnn (pinin, desmosome associated protein)
- slc26a4 (solute carrier family 26 member 4)
- gcm2 (GCM transcription factor 2)
- mab21l2 (mab-21-like 2)
- pth1a (parathyroid hormone 1a)
- mab21l1 (mab-21-like 1)
- tshz1 (teashirt zinc finger homeobox 1)
- crip2 (cysteine rich protein 2)
- tmem87b (transmembrane protein 87B)
